Organism: Rattus norvegicus
Source: miEAA, GO Annotations indirect mature

microRNAs (7):
- rno-miR-214-3p
- rno-miR-29b-3p
- rno-miR-150-5p
- rno-miR-101a-3p
- rno-miR-203a-3p
- rno-miR-29a-3p
- rno-miR-200a-3p

microRNA set: mesenchymal cell proliferation (GO:0010463)
